Organism: Homo sapiens
Source: GenCC gene-disease validity submissions

Genes (1):
- GPI (glucose-6-phosphate isomerase): strong (autosomal recessive, Labcorp Genetics (formerly Invitae)) PMID:8822952 PMID:8822954; supportive (autosomal recessive, Orphanet) PMID:9446754 PMID:22782259; strong (autosomal recessive, PanelApp Australia)

Disease: hemolytic anemia due to glucophosphate isomerase deficiency
Identifier: MONDO:0013275
